# E2F2 (E2F transcription factor 2)

Organism: Homo sapiens
Source: ChEA3 tissue library, all tissues
Content: genes co-expressed with the factor in samples of this tissue

Co-expressed genes (300):
EPB42 TSPO2 OSBP2 ANK1 TMCC2 SPTA1 TRIM10 RBM38 IFIT1B HBM NATD1 CTC-756D1.1 GYPA HMBS XPO7 FECH AHSP HBD FHDC1 ERMAP RRM2 ERFE TAL1 SPTB MKI67
ESPL1 NUP210 MYBL2 ABCB10 HEMGN KEL WDR62 E2F8 SLC25A37 TFDP2 YPEL4 MCM7 FANCI SLC6A9 SLC4A1 TFDP1 E2F1 CCNF BLVRB MCM2 NUDT4B NUDT4P2 WDR76 TCF3 KIFC1
EXO1 HASPIN NSD2 TMPO H2AZ2 KLF1 ATAD2 HBBP1 EPB41 H1-5 POLE BCL2L1 XK LEF1 SMC4 H3C2 HMGB2 PIM1 RP11-78H18.2 TRIM58 NCAPD2 DMTN TFRC H2AC17 INCENP
CDCA5 EIF2AK1 TICRR LPIN2 LBR HBG2 DTX1 NCAPH RHCE H2AX DHFR RANBP10 RHAG MCM10 EPOR WNK1 MCM4 KIF22 MARCHF8 UHRF1 TOPBP1 SIAH2 BRCA1 SKA1 SPC24
HBA1 HBB FANCD2 TONSL CDT1 NCAPG2 KIF15 MCM5 NUDT4 KIF11 H2BC13 EZH2 H2AC11 HCFC1 MCM8 CDC25A NEMP1 ANKLE1 FEN1 PKMYT1 FOXO3 OR2W3 DEFA1 MCM3 GTSE1
DCAF12 PGLYRP1 H2AC16 STIL H2BC7 TESC SHCBP1 IKZF1 TLCD4 FBXO5 FAM117A POLQ PIGQ RBL1 NCAPG CDKN2C DEFA4 BPI PCNA H2AC14 SLFN14 STK11 ARHGAP11B NUSAP1 SMIM1
RAB3IL1 TMEM131L DDX11 FOXM1 GMPR DDI2 H2AC12 TYMS DTL GYPC ATAD5 LMNB1 NCAPD3 C21orf58 CA1 CEACAM8 RRM1 RBM15 ASPM NUP153 HBG1 PRC1 BCL7A URB2 SPN
KIF24 SMC2 TIMELESS DHRS13 TRAK2 ZNF367 PHOSPHO1 FAM111B RAD54L MMP8 RNF10 CCNA2 RP1-34B20.21 KIF18B H4C13 HJURP TCF19 ALYREF CHAF1B DMRT3 SUZ12 GYPB KNTC1 NEIL3 H2BC15
SLC25A39 ABCC13 BLM GYPE DDX12P RFWD3 TOP1 NUP50 YOD1 RP11-22B23.1 CKAP2L POLA2 CPEB4 HAUS2 BCL2L11 FAM111A CDC6 HECTD4 ARHGAP11A ACSM6 BRI3BP H1-4 DEFA3 H2AC13 ANKRD9
CENPM STRADB CLSPN PLK4 TRBV6-6 H3C3 CNPPD1 KIF2C H2BC10 H2BC5 MPHOSPH9 HBQ1 MMS22L BRCA2 H2BC17 PRKDC GLRX5 KIF14 H2AC20 FANCA LIG1 H3C11 ESCO2 H2BC18 KMT5A
BRIP1 ORC1 CPOX CAMP DCK RIOK3 CDC45 TOP2A H2AC19 H1-2 BMP2K ANKRD36BP2 POLD1 EP300 TANGO2 CCND3 TPX2 ALAS2 NARF CEP152 TROAP RP11-250H24.6 HBA2 H2BC4 PAQR9
RUMY3 XRCC2 RPIA SDE2 SEC14L4 GRK6 TCF7 TCL1B ORAI2 PGAM5 CHAF1A CDK6 GINS2 MED25 BCOR CR1L UBE2O ALAD DBF4B H2BC12L RUBCNL TTF2 XRCC3 H2AC4 H2BC3
